22RV1
Homo sapiens, Harmonizome dataset CCLE Cell Line Gene Mutation Profiles

Human prostate carcinoma cell line; derived from a human prostate carcinoma xenograft (CWR22R) that was serially propagated in nude mice after castration-induced regression and relapse of the parental, androgen-dependent CWR22 xenograft. (BRENDA Tissue and Enzyme Source Ontology, BTO_0002999)

Set type: cell line
Association: gene-cell line associations by mutation of gene in cell line
Measurement: gene mutation by hybrid capture sequencing

Genes (331):
AAK1, ABCC4, ABI1, ACACA, ACACB, ACVR2A, ADAM28, ADAMTSL3, ADARB2, ADGRG4, AKAP12, AKAP6, AKAP9, AKT1, ALPK2, ALS2, APBB1IP, AR, ARHGEF7, ARID1A, ASH2L, ASTN1, ATP8B1, ATR, AURKC,
AXIN1, AXL, BAX, BCL3, BCR, BICRA, BIRC6, BLM, BMPR2, BRAF, BRCA2, BRD2, BUB1, CACNA1F, CACNB2, CAD, CAMK1D, CAMK2B, CARD14, CASP4, CBFB, CCR6, CDC25A, CDC42BPA, CDC42BPB,
CDC5L, CDH1, CDK7, CDKN2C, CEP43, CHD1, CHD8, CHD9, CHIC2, CHL1, CIT, CNTN6, CNTRL, COL14A1, COL18A1, COQ8A, CREB3L2, CREBBP, CRTC1, CSF3, CSMD3, CSNK1D, CSPG4, CTBP2, CUBN,
CXCL12, CXCR4, CYB5R4, CYP17A1, DAB1, DAPK1, DAPK3, DDR2, DDX6, DEK, DIP2C, DNAH8, DNMT1, DOCK3, DYRK4, EDN1, EIF3A, EIF4E, ELAVL1, EP300, EPHA3, EPHA4, EPHA6, EPHA7, EPHB2,
EPHB4, EPHB6, ERBB3, ESR2, ETV5, EWSR1, FANCD2, FANCE, FASN, FBN1, FEV, FGFR3, FLI1, FLT1, FLT3, FN1, FOXP1, GCK, GRK6, GSK3A, GUCY2C, H4C9, HAPLN1, HDAC4, HDLBP,
HERC2, HIF1A, HIPK2, HNF1A, HSF1, HSPB8, HUNK, ICAM1, IGF1R, IKBKB, IL1A, IL1RAP, IL2, IL21R, IL6ST, ILK, IRAK2, ITGA10, ITPR2, JAG1, JAK1, JAK2, JARID2, KALRN, KAT6B,
KAT7, KCNH2, KDM5A, KIAA1549, KLK7, KMT2C, KNL1, KSR1, KSR2, KTN1, LAMA1, LATS2, LIFR, LMTK2, LMTK3, LRP6, MAMDC4, MAML2, MAML3, MAP2K1, MAP2K6, MAP3K1, MAP3K12, MAP3K14, MAP3K3,
MAP3K4, MAP4K1, MAPK13, MAPK7, MAPKAPK3, MAPKBP1, MARK3, MARK4, MAST2, MAX, MCF2, MCM3AP, MECOM, MEN1, MGA, MINK1, MITF, MLLT3, MSH3, MSN, MTCL1, MTMR11, MTOR, MUSK, MYB,
MYBL2, MYH10, MYH9, MYLK, MYO18B, MYO3B, NACA, NBN, NCAM1, NCOA1, NCOA3, NEK3, NEK6, NFATC1, NFKB1, NFKBIA, NIN, NIPBL, NOTCH1, NOTCH2, NOVA1, NPM1, NPR1, NR1H2, NR2F1,
NRBP1, NSD2, NUAK1, NUMA1, NUP214, NUP98, NUTM1, OBSCN, PAK3, PAK5, PALB2, PAX3, PCM1, PDE4DIP, PDGFRA, PGR, PHF3, PHKG1, PIK3C2A, PIK3CA, PIK3R1, PIKFYVE, PKN3, PLCG2, PLK2,
PML, POMK, PPARA, PPM1E, PRDM16, PREX2, PRKAA2, PRKD3, PRKDC, PTCH1, PTEN, PTPN1, PXK, RABEP1, RAD50, RASGRF1, RECQL4, REM1, RGL2, RIMS2, RIPK1, RIPK4, ROS1, RPL22, RPS6KA1,
RPS6KA2, RPS6KB1, RPS6KL1, SCYL2, SCYL3, SEPTIN3, SFPQ, SGK3, SHC1, SMG1, SNRK, SNX19, SORL1, SP110, SPEN, SRPK1, SRSF3, STAR, STAT5A, STK10, TAB1, TAL1, TBCK, TEC, TET1,
TFDP1, TGFBR2, THRAP3, TIAM1, TIMP3, TLN1, TMEM123, TMPO, TNFRSF4, TNIK, TNRC6B, TP53, TP53BP1, TP63, TRIM67, TRIP11, TRPM6, TRPS1, TTBK2, TTK, TTN, TYK2, UNC79, VPS13B, WNK1,
WNK2, WNK4, WRN, XPO4, ZMYM2, ZNF608
